# abnormality of the fourth ventricle

Organism: Homo sapiens
Source: Harmonizome dataset HPO Gene-Disease Associations
Set type: phenotype
Association: gene-phenotype associations by mapping disease genes to disease phenotypes
Measurement: association by data aggregation

An abnormality of the fourth ventricle. (Human Phenotype Ontology, HP_0010950)

Genes (78):
AP1S2, ARID1A, ARID1B, ASXL1, ATP6V0A2, ATXN1, ATXN2, ATXN3, B3GALNT2, B3GNT1, B4GALT1, B9D1, B9D2, BUB1, BUB1B, BUB3, CASK, CC2D2A, CCDC22, CDKN1C, CEP290, CEP57, CHD7, COL4A1, CRPPA,
DHCR7, DOK7, EBP, EVC, EVC2, FKRP, FKTN, FLVCR2, FTO, GLI3, GPC3, GPC4, H19, HRAS, HYLS1, KCNQ1OT1, KIF7, KRAS, LAMA1, LARGE1, MKS1, NPHP3, NRAS, NSD1, OFD1,
PHGDH, PIEZO2, PLG, POMGNT1, POMGNT2, POMK, POMT1, POMT2, PSAT1, RAPSN, RPGRIP1, RPGRIP1L, RXYLT1, SEMA3E, SMARCA4, SMARCB1, SMARCE1, SOX11, TBC1D24, TCTN2, TMEM138, TMEM216, TMEM231, TMEM237, TMEM67,
WASHC5, WDPCP, ZNF592

Link: http://compbio.charite.de/hpoweb/showterm?id=HP:0010950
